FMN biosynthetic process
Schizosaccharomyces pombe, Gene Ontology annotations

The chemical reactions and pathways resulting in the formation of FMN, the oxidized form of flavin mononucleotide (riboflavin 5'-(dihydrogen phosphate)), which acts as a coenzyme for a number of oxidative enzymes including NADH dehydrogenase.

Identifier: GO:0009398
Synonyms: FMN anabolism; FMN biosynthesis; FMN formation; FMN synthesis
Parent terms: is a ribonucleoside monophosphate biosynthetic process; is a ribonucleotide biosynthetic process; is a flavin-containing compound biosynthetic process; is a FMN metabolic process
Aspect: biological process
Evidence codes: IBA biological aspect of ancestor; IDA direct assay; IEA electronic annotation

Genes annotated directly (1):
- fmn1 (riboflavin kinase Fmn1): involved in, IDA PMID:12595258; IEA; IBA
